MYCT1 (Homo sapiens): relations recorded in curated interaction databases

MYCT1 interacts with ANG (IntAct) [PMID 28777577]; CIB1 (BioGRID) [PMID 33961781]; DDR1 (BioGRID) [PMID 33961781]; ITCH (IntAct) [PMID 37219487]; NDFIP1 (BioGRID) [PMID 33961781]; NEDD4 (IntAct) [PMID 37219487]; PCNA (IntAct) [PMID 26030842]; SCAP (BioGRID) [PMID 33961781]; SCGB1D2 (BioGRID) [PMID 33961781]; SPTLC2 (BioGRID) [PMID 33961781]; TRIM55 (IntAct/BioGRID) [PMID 31391242]; TRIM63 (IntAct/BioGRID) [PMID 31391242].